# Ku70:Ku80 complex

Organism: Saccharomyces cerevisiae S288C
Source: Gene Ontology annotations
Aspect: cellular component
Evidence codes: IBA biological aspect of ancestor; IDA direct assay; IEA electronic annotation; IPI physical interaction

Heterodimeric protein complex composed of a 70 kDa and a 80 kDa subunit, binds DNA through a channel formed by the heterodimer. Functions in DNA double stranded break repair, chromosome maintenance, transcription regulation, V(D)J recombination, and activation of DNA-PK.

Genes annotated directly (2):
- YKU80 (ATP-dependent DNA helicase YKU80): part of, IPI PMID:29290466; IDA PMID:8754818; IEA; IBA
- YKU70 (ATP-dependent DNA helicase YKU70): part of, IPI PMID:29290466; IDA PMID:8754818; IEA; IBA

Identifier: GO:0043564
Synonyms: Ku70:Ku80 heterodimer
Parent terms: is a nuclear protein-containing complex
